# regulation of sclerotome development

Organism: Danio rerio
Source: Gene Ontology annotations
Aspect: biological process
Evidence codes: IEA electronic annotation; IGI genetic interaction

Any process that modulates the rate, frequency, or extent of the progression of the sclerotome over time, from its initial formation to the mature structure. The sclerotome is the portion of the somite that will give rise to a vertebra.

Genes annotated directly (2):
- nr6a1a (nuclear receptor subfamily 6, group A, member 1a): acts upstream of or within, IGI with ZFIN:ZDB-MRPHLNO-250911-2, ZFIN:ZDB-MRPHLNO-250911-4 PMID:40610405 | involved in, IEA
- nr6a1b (nuclear receptor subfamily 6, group A, member 1b): acts upstream of or within, IGI with ZFIN:ZDB-MRPHLNO-250911-2, ZFIN:ZDB-MRPHLNO-250911-4 PMID:40610405 | involved in, IEA

Identifier: GO:0061190
Parent terms: is a regulation of developmental process
Regulates: regulates sclerotome development
